Fanconi anemia complementation group N
Xenopus tropicalis, Alliance of Genome Resources disease annotations

A Fanconi anemia that has material basis in compound heterozygous mutation in the PALB2 gene on chromosome 16p12.

Identifier: DOID:0111094
Synonyms: FANCN
Parent terms: is a monogenic disease; is a Fanconi anemia
Evidence codes: IEA electronic annotation

Associated genes (1):
- palb2 (partner and localizer of BRCA2): implicated via orthology, IEA based on PALB2 (Hsa)
